Organism: Xenopus tropicalis
Source: Gene Ontology annotations
Aspect: biological process
Evidence codes: IBA biological aspect of ancestor; IEA electronic annotation; ISS sequence or structural similarity

Genes annotated directly (4):
- notch3 (notch 3): acts upstream of or within, IEA
- XB1001094 (provisional ortholog of cytochrome P450 family 27 subfamily A member 1): involved in, IBA
- tbpl2 (TATA-box binding protein like 2): acts upstream of or within, ISS; IEA
- tbpl1 (TATA-box binding protein like 1): acts upstream of or within, ISS; IEA

Genes annotated directly: acts upstream of or within, ISS (4):
- tbp (TATA-box binding protein)
- mkrn2 (makorin ring finger protein 2)
- ncoa2 (nuclear receptor coactivator 2)
- cirbp (cold inducible RNA binding protein)

Further genes annotated to more specific terms (79):
hoxa3, sulf2, grhl2, hes4, rac1, phactr4, foxb1, padi2, fzd8, hoxa9, vangl2, snai2, zic5, mesp2, nkd1, hoxd11, irx2, dlx5, mespa, hoxc11, zic3, clk3, slc39a12, hoxb9, chd7,
rfx2, ppp2r3a, sox10, zic4, hoxc5, kbtbd8, foxd3, hoxc3, skida1, lrp6, hoxd3, fzd6, hes7, brca1, pbx1, sox9, hoxa11, irx3, pnhd, sox8, zic2, irx1, hoxb4, dlx2, id3,
hoxd9, ucma, ctdspl2, pax7, clk2, nipbl, pdgfra, hoxd4, snai1, tbxt.2, sulf1, hey1, dlx3, cdk2ap2, pax3, hoxa4, mespb, clk1, ventx2, pabpc1l, reep4, dlx1, vasp, tbxt, tbx18,
dvl2, nr6a1, fuz, hoxb3

GO term: embryo development ending in birth or egg hatching
The process whose specific outcome is the progression of an embryo over time, from zygote formation until the end of the embryonic life stage. The end of the embryonic life stage is organism-specific and may be somewhat arbitrary; for mammals it is usually considered to be birth, for insects the hatching of the first instar larva from the eggshell.
Identifier: GO:0009792
Parent terms: is a embryo development; is a animal gross anatomical part developmental process
Child terms with annotated genes: chordate embryonic development (79)
